Organism: Mus musculus
Source: Gene Ontology annotations
Aspect: biological process
Evidence codes: IC inferred by curator; IDA direct assay; IEA electronic annotation; IMP mutant phenotype; ISO sequence orthology; ISS sequence or structural similarity; TAS traceable author statement

Genes annotated directly (7):
- Pabpn1 (poly(A) binding protein, nuclear 1): acts upstream of or within, TAS PMID:10862355
- Cdk9 (cyclin dependent kinase 9): involved in, IMP PMID:19575011; IEA; ISO
- Cpeb1 (cytoplasmic polyadenylation element binding protein 1): involved in, ISS; ISO
- Pcf11 (PCF11 cleavage and polyadenylation factor subunit): involved in, ISO
- Ahcyl1 (S-adenosylhomocysteine hydrolase-like 1): acts upstream of or within, IDA PMID:19224921 | involved in, IEA; ISO
- Pabpc2 (poly(A) binding protein, cytoplasmic 2): acts upstream of or within, TAS PMID:7893484
- Fip1l1 (factor interacting with PAPOLA and CPSF1): acts upstream of or within, IC PMID:19224921

Genes annotated directly: involved in, IEA; ISO (5):
Clp1 Cstf1 Cstf2 Cstf3 Zfp36l1

Further genes annotated to more specific terms (5):
Ncbp2 Cdc73 Ccnb1 Dhx36 Ncbp1

GO term: regulation of mRNA 3'-end processing
Any process that modulates the frequency, rate or extent of mRNA 3'-end processing, any process involved in forming the mature 3' end of an mRNA molecule.
Identifier: GO:0031440
Parent terms: is a regulation of mRNA processing
Regulates: regulates mRNA 3'-end processing
Child terms with annotated genes: positive regulation of mRNA 3'-end processing (5)
